Organism: Homo sapiens
Source: ChEA3 tissue library, circulatory
Content: genes co-expressed with the factor in samples of this tissue

Co-expressed genes (300):
ZNF446, ABHD8, PEX11G, SLC45A1, CCDC106, TUBG2, ABHD16B, KIFC2, CYSRT1, ASIC3, NAA80, MOSPD3, TMUB1, ZNF580, MAP1LC3A, PRR7, NAT14, FASTK, SH3GLB2, CCDC183, UCN, ZNF837, COL11A2, RFNG, MIR1199,
DNASE1L2, FAM229A, BORCS8-MEF2B, KLHL17, SHARPIN, SH2B2, ADAT3, TMEM86B, UBALD1, GPS1, RHBDL1, RP4-669L17.8, HYAL3, LMTK3, SNORC, FBF1, RELL2, SSH3, ATG4B, PPM1J, TMEM161A, ANKRD23, SLC75A1, ZDHHC12, PCSK4,
CFAP410, URAHP, SH3GL1P3, GAMT, NCKIPSD, REEP6, ENKD1, ZFTRAF1, CPTP, COMTD1, FAAP20, FBXL8, SIX5, NME4, RP11-34P13.15, PIGZ, VPS37D, TRADD, ARMC7, UNC119, TMEM259, HSD17B1, VPS9D1, SNRNP70, SDF4,
PAQR6, GPR137, TSNAXIP1, DXO, MAP3K10, ZBTB48, CACNB1, SLC9A5, KAT2A, TBC1D17, R3HDM4, C1orf159, SLC25A39, WASH7P, NDUFS8, ZGLP1, OXLD1, ANTKMT, TRABD, FAM131C, TMEM54, SDHAF1, ZNF775, C8orf82, ATP5F1D,
ELFN2, CFAP184, PPP1R16A, HSD17B1P1, ALOX12, ROGDI, GDF1, AC112497.1, KIF12, SPATA20, RP5-1187M17.10, ALKBH6, C1QTNF12, PLPPR3, ARRDC1, FO538757.1, TMEM175, NLGN2, PORCN, SAMD10, NME3, CEP131, PIP5KL1, MGAT5B, HCFC1R1,
RHOT2, RNF208, SELENOO, EFNA3, CUEDC1, JMJD7, TEPSIN, SCNN1D, LRFN4, HDAC11, PPP1R35, BAD, PGAP3, FDXR, MED25, MLST8, GALNS, CHMP6, NSMF, ACADVL, MPND, ZNF575, HCN3, INPP5J, ZNHIT2,
TAB1, ETV2, SLC33A2, IL17RC, RP11-274B21.4, OGFOD3, CARD9, PUSL1, QTRT1, DGCR6L, CCS, LPAR2, CFAP119, TAFAZZIN, TRIM74, FBXL9P, TSEN34, ANO7, JMJD8, TPRN, SAXO4, PAOX, FLYWCH1, CBARP, ZNF865,
ACBD4, ADCK5, SLC66A2, RBM42, LMF2, MAP2K2, GAS2L1, OCEL1, PEX14, TMEM240, RP11-274B21.3, NUBP2, PPCDC, METTL25B, RHBDD3, MRPL38, LRRC75B, CCDC22, RP11-5A19.5, CDK3, NAT9, INCA1, DUX4L50, POLR2E, SLC66A1,
LMNTD2, COQ8B, BCAT2, ABHD14B, TEX264, NECAB3, TRIP10, FAM174C, FKBP8, NDOR1, NRSN2, ALDH4A1, PCBP4, FLYWCH2, JOSD2, RING1, TSSK3, KPTN, SOX15, SIRT6, SPHK2, MRPL4, ZNF784, FBXO17, LCAT,
TMEM74B, CSNK1G2, TRMT2A, CENPT, AC018755.16, MCRIP1, DUSP8P5, RILP, TBC1D25, SLC4A2, EPN1, IKBKG, ZNF579, TP53I13, ARFGAP1, RASSF7, INO80E, SLC39A3, ZNF768, MAP7D1, FZR1, THAP8, BBLN, ENDOG, GFER,
SYNGR2, MCAT, ZNF653, MADCAM1, FAM53A, PTDSS2, ESS2, UCKL1, MACROD1, TMPRSS6, DPP7, RGS19, GJD3, ZNF707, FRS3, HAGHL, DAGLA, G6PC3, ADAMTS13, RNF187, PPP1R12C, MEF2B, NR2F6, SYNGR1, PRKRIP1,
FBXW9, MED16, TCEA2, PSD, KIAA2013, DECR2, PLEKHH3, CTXN1, SHISA4, CCDC124, DUS1L, MYPOP, MGAT4B, PIERCE1, RTL8A, ALG1L6P, KCTD17, IRF3, BSG, STARD3, AC002398.9, LL0XNC01-240C2.1, SPATA2L, LRRC20, KRT15

Transcription factor: GLI4 (GLI family zinc finger 4)
